Disease: dental radicular dysplasia
Species: Homo sapiens
Database: Alliance of Genome Resources disease annotations
Description: A mouth disease characterized by taurodontism, unseparated roots, long roots, tooth agenesis, torus palatinus, and torus mandibularis that has material basis in heterozygous mutation in the KCTD1 gene on chromosome 18q11.
Identifier: DOID:0070724
Synonyms: DNRD
Parent terms: is a autosomal dominant disease; is a mouth disease
Evidence codes: IAGP association of genotype and phenotype

Associated genes (1):
- KCTD1 (potassium channel tetramerization domain containing 1): implicated, IAGP
